lupus erythematosus
Homo sapiens, DISEASES (Jensen lab), knowledge channel; confidence from 1 to 5

An autoimmune disease that is characterized by a constellation of findings that include elevated antibodies to nuclear antigens, antiphospholipids, low complement levels, ulcers, non-scarring alopecia, renal or neurologic damage, and low white blood cell and platelet counts, has symptom rashes, fatigue, arthritis, hair loss, seizures, and symptoms related to affected organs.

Identifier: DOID:8857
Synonyms: lupus
Parent terms: is a autoimmune disease of musculoskeletal system
Child terms with annotated genes: systemic lupus erythematosus (27)

Genes annotated directly (5):
- SAA1 (serum amyloid A1): confidence 3, AmyCo
- TLR7 (toll like receptor 7): confidence 4, UniProtKB-KW
- SAA2 (serum amyloid A2): confidence 3, AmyCo
- XRCC5 (X-ray repair cross complementing 5): confidence 4, UniProtKB-KW
- XRCC6 (X-ray repair cross complementing 6): confidence 4, UniProtKB-KW

Genes annotated directly: confidence 5, MedlinePlus (9):
- BANK1 (B cell scaffold protein with ankyrin repeats 1)
- CRP (C-reactive protein)
- DNASE1 (deoxyribonuclease 1)
- DNASE1L3 (deoxyribonuclease 1L3)
- NCF2 (neutrophil cytosolic factor 2)
- PDCD1 (programmed cell death 1)
- PTPN22 (protein tyrosine phosphatase non-receptor type 22)
- RIPK1 (receptor interacting serine/threonine kinase 1)
- TNFAIP3 (TNF alpha induced protein 3)

Genes annotated directly: confidence 5, MedlinePlus | confidence 4, UniProtKB-KW (13):
ITGAM, C4A, TREX1, CR2, C4B, RASGRP1, CTLA4, FCGR2B, TNFSF4, LTK, STAT4, TLR5, IRF5
